# voltage-gated monoatomic ion channel activity involved in regulation of postsynaptic membrane potential

Organism: Sus scrofa
Source: Gene Ontology annotations
Aspect: molecular function
Evidence codes: IBA biological aspect of ancestor; IEA electronic annotation

Any voltage-gated ion channel activity that is involved in regulation of postsynaptic membrane potential.

Genes annotated directly (2):
- KCND2 (potassium voltage-gated channel subfamily D member 2): enables, IBA; IEA
- KCNK1 (potassium two pore domain channel subfamily K member 1): enables, IEA

Identifier: GO:1905030
Synonyms: voltage gated ion channel activity involved in regulation of post-synaptic membrane potential; voltage gated ion channel activity involved in regulation of postsynaptic membrane potential; voltage-dependent ion channel activity involved in regulation of post-synaptic membrane potential; voltage-dependent ion channel activity involved in regulation of postsynaptic membrane potential; voltage-gated ion channel activity involved in regulation of post-synaptic membrane potential
Parent terms: is a voltage-gated monoatomic ion channel activity
